# tricarboxylic acid metabolic process

Organism: Dictyostelium discoideum
Source: Gene Ontology annotations
Aspect: biological process
Evidence codes: IEA electronic annotation

The chemical reactions and pathways involving dicarboxylic acids, any organic acid containing three carboxyl (COOH) groups or anions (COO-).

Genes annotated directly (1):
- aco1 (aconitate hydratase): involved in, IEA

Further genes annotated to more specific terms (6):
- clybl (citrate lyase subunit beta-like protein)
- DDB_G0275311 (citrate synthase, mitochondrial)
- idhA (isocitrate dehydrogenase (NAD+))
- idhB (isocitrate dehydrogenase (NAD+))
- idhC (isocitrate dehydrogenase (NADP+))
- idhM (isocitrate dehydrogenase (NADP+))

Identifier: GO:0072350
Synonyms: tricarboxylic acid metabolism
Parent terms: is a carboxylic acid metabolic process
Child terms with annotated genes: citrate metabolic process (2); isocitrate metabolic process (4)
